MP_ABNORMAL_SUSCEPTIBILITY_TO_CORONAVIRIDAE_INFECTION
Mus musculus, MSigDB 2026.2.Mm, Mammalian Phenotype Ontology

any anomaly in the likelihood that an organism will develop ill effects from infection with one of the enveloped positive-sense single-stranded RNA viruses with a genome of up to 32kb in length or from components of or toxins produced by a virus from this Family

Exact source: MP:0020948

Members (35):
Dpp4 Ace2 Pla2g2d Tlr3 C3 Egfr Ticam2 Stat1 Usp18 Ifnar1 Gt(ROSA)26Sor Ptgdr Tmprss2 Kctd9 Bsg Ebi3 Muc4 Ppp1r14c Trim55 Ccr1 Ccr2 Ifit1 Tmem41b Serpine1 Cfb
Ceacam1 C4b Ptx3 Fgl2 Ticam1 Col1a1 Ifng Ccr5 Myd88 Plat
